# FOXB1 (forkhead box B1)

Organism: Homo sapiens
Source: ChEA3 tissue library, breast
Content: genes co-expressed with the factor in samples of this tissue

Co-expressed genes (300):
RPS26P55, MYMK, RP11-215G15.4, RP11-795A2.3, LRRC52, MEFV, PRTN3, HMGN2P46, CCDC116, FOXD2, RP11-71B7.1, RP11-101K23.1, SNX18P24, LYPLA2P1, SHANK1, RP5-860F19.8, MOS, PRELID3BP2, DNAJC19P1, MYO15A, CYP2C56P, SIGLEC29P, RTEL1P1, RP11-561C5.7, RP11-534P19.1,
PLA2G2E, CH17-223I5.7, RP11-498M14.2, ASS1P4, NRG2, RP11-331H2.4, GCM2, OR1X5P, MTND1P33, LA16C-349E11.1, CH17-223I5.1, RP11-113K21.1, BECN1P2, C18orf63, RP11-356O22.4, RPL23P11, SAPCD2P1, RP11-684B20.1, RCC2P1, SLC25A6P4, IGHV1-17, GRPEL2P3, CTD-2503O16.3, RP11-1236K1.8, TYRO3,
GOLGA8Q, RP1-276J11.3, IGFL1P2, RP11-1281K21.2, RP5-1136G2.1, CAMK1G, RP11-106M3.5, RP11-588F10.1, GAPDHP37, RP13-210D15.4, RP11-529A4.16, RP11-1030E3.2, RP11-366M4.15, RBP3, KRT17P2, PDHA2, FAM218BP, RP11-1H8.6, CRYBB3, NATP, RP11-401L13.4, DGKZP1, MRPL22P1, OR5A1, GAPDHP36,
AP000648.3, STPG3, GOLGA6B, RP11-524L6.4, AC226150.3, OR1X1P, AK8, ARAFP2, RPL29P32, TTC23L, AC016908.1, UBE2CP1, KRT127P, RP1-253B10.1, LDHAP1, AC080002.1, GCSHP4, KRTAP25-1, MPO, RP5-849L7.1, MTCO3P31, CTD-2324A24.2, KCNN1, PSMB11, INHCAP,
C11orf71, RP11-613H2.3, RP11-271K11.5, RP11-807H22.6, VN1R37P, RP11-613M5.1, CTD-3148I10.9, GOLGA8CP, RP11-403B2.3, CTXND1, CAMK2A, PPP1R1AP2, RP11-263K4.1, RP11-573C10.1, KRT18P43, ADRA1D, RP11-2A1.1, RP11-794P6.2, RPSAP37, TPST2P1, AP000445.2, C12orf42, RP11-440D17.6, AC136616.1, RP4-801G22.3,
OCSTAMP, RP1-106C24.1, LRRC37A12P, SNX18P25, ANKRD34C, CCDC92, AC008984.6, ARPC3P5, CYP2G2P, RP11-589M4.4, NPHP3-ACAD11, CTD-2353N24.1, RP1-37N7.5, GOLGA8DP, TAS1R3, ANG, AC000095.9, ADAMTS7P4, KRT126P, KRTAP19-4, RP11-550I15.1, AC114812.5, INPP5A, FRG2LP, OPTC,
IGHV7-81, CACNA1E, NRADDP, ATP5F1AP1, MYF5, LRRD1, MS4A18, AC104389.31, KRT18P16, H2BW1, KRT17P1, RP11-333A23.2, TRIM46, KRT8P26, IGKV2-14, AC012075.1, OR1G1, APOC1P1, TRBV29-1, LIN7B, CNN2P10, STRA8, RP11-432M8.20, RP11-252O18.2, AL138479.3,
TRBV7-6, UMOD, KB-1090H4.2, GRIK3, GLP1R, GALNT9, SEPHS1P6, CEP83, RP3-401D24.1, NKIRAS2, POM121B, ASB10, MEF2B, PDE9A, NLRP9P1, OR51L1, VTI1A, CTAGE14P, CTD-2012B7.1, RP11-313E19.1, TTLL8, FRG2MP, SLC17A3, SPMAP2, SLC2A8,
HNRNPA1P31, ALG1L10P, VIPR2, CTRB2, RP11-167N4.4, STK24P1, CTB-31N19.2, CPLX4, RP11-95I19.1, AC136352.1, ABHD17AP5, OR5BA1P, SPSB4, ST13P2, RNF19BPX, C3orf86P, RP11-146D12.6, RP11-327I22.3, RUFY4, VENTXP5, LCT, TRAF7, ZNF962P, DNM1P51, ANKRD60,
RP5-1193P9.2, OR5D17P, BCL9P1, RP11-351I21.6, NLRP2B, AC130360.8, NIPA2P2, NLRP14, RIN1, OR11J5P, RPL10AP1, RP11-232D9.1, NWD2, POLR2MP1, ACTR3P2, HCG4P7, FAM120A, LTK, ABCF3, GRIN2B, AHCYP7, GPR162, PRAMEF31P, EPHA10, RP11-298A10.1,
MAP1LC3C, FAM194C, CDX2, CTD-2033A16.2, TBC1D3P5, RPS28P1, DNM1P17, UBAP1L, AP002414.1, RP11-747H12.7, PLA2G2F, IGHV3-29, SKIDA1, OR51A7, OR5BQ1P, REXO1L2P, CSPG4P13, SPANXN1, RP11-751L19.1, RP11-568G20.2, ATP1B1P1, HSPE1P1, EIF4EBP2P3, RP11-313I2.8, RP11-59D5__B.3,
RP11-187E13.3, IRGC, RPL17P12, OR3B1P, RP11-529A4.5, WI2-88277B6.1, RP11-93K22.7, TUBB7P, ENSAP1, YTHDC1, OR51G2, RP11-497J7.4, RP11-232A1.2, AF146191.8, KRTAP20-3, RPL29P29, OR8B8, HNRNPCL4, RP11-419N10.6, OR6C73P, TP53TG3E, OR2AS2P, RP11-1396O13.22, INMT, RP5-1049N15.2
